Organism: Homo sapiens
Source: ChEA3 tissue library, brain
Content: genes co-expressed with the factor in samples of this tissue

Co-expressed genes (300):
RPS3 NASP HMGB2 SRSF7 CKS1B APEX1 HNRNPA1 IGF2BP1 HMGN2 BIRC5 RPL18A RPLP0 RACK1 MAD2L1 PIMREG EEF1A1 HNRNPA2B1 ILF2 RAN HAUS1 H2AZ1 HELLS UBE2T CKS2 EXOSC8
HMGN3 HNRNPR TIMELESS GINS2 NPM1 HNRNPC SNRPD1 SNRPG RPL5 CCNB2 RBMX UHRF1 CHD7 GLI3 SNRPD2 PCNA PCLAF SUMO2 EIF3L ZNF90 TOMM5 TUBA1B UBE2C EEF1B2 RPS13
NONO MDK CTB-63M22.1 MKI67 CENPU RPL21 IMPDH2 RPS25 TMEM97 EZH2 RPS5 LSM6 HMGB3 HNRNPF SALL4 TMEM258 KIF22 RPSA SIVA1 SNRPA1 HSPD1 CLEC2D GMNN RPL23 RNASEH2A
NUP107 MCM7 TPX2 SNRPD3 SUPT16H SSB CDCA3 RPL3 SRSF10 JPT2 CHEK1 TMSB15A ADH5 HMGB1 NUSAP1 PRMT5 DEK SNRPC SNRPF CENPV RPL23A SMARCC1 NAP1L1 CHEK2 PAICS
SINHCAF PTTG1 RANBP1 RPL12P38 RPS6 ZNF738 CSRP2 KIF20A AURKB MCM4 RHNO1 SAE1 OIP5 RSL1D1 SNRPE RPL12 CKAP2 HNRNPD CCNB1 HJURP NCAPD2 AC090498.1 PRR11 RPL19 RPL36
LBR RP11-397K18.1 AC016739.2 ODC1 RPS2 TYMS BARD1 RBMY2UP RP13-324D24.1 GINS4 RP4-630C24.1 RPL23AP54 LL22NC03-84E4.13 IGLVVI-25-1 RP5-1014O16.9 EIF3H AP000350.7 RP11-541G7.4 CT476828.1 CT476828.10 CT476828.12 CT476828.13 CT476828.14 CT476828.16 CT476828.17
CT476828.18 CT476828.19 CT476828.2 CT476828.23 CT476828.24 CT476828.25 CT476828.3 CT476828.4 CT476828.6 CT476828.9 IGLC4 RP11-539E17.3 RP11-432M8.20 IGHVII-78-1 RP11-864G5.7 IGKV3D-34 RP1-81D8.6 IGLVVI-22-1 AC015818.6 CDY2B AC003958.6 RP11-552J9.13 RP1-139G21.4 RP11-147B8.3 IGLJ4
RP11-317O24.3 RP11-1437A8.2 TSPY21P RP11-196I18.2 IGHD2OR15-2A IGHD2OR15-2B TSPY16P AC005042.1 AC006499.9 AC008622.1 AC010518.2 AC011380.1 AC012363.1 AC016734.1 AC022210.1 AC026449.1 AC055866.1 AC063956.1 AC063956.2 AC069499.1 AC073130.2 AC098784.1 AC104581.1 AC105009.1 AL135842.1
AL138751.1 AL158839.1 AL162426.1 AL356135.1 AP001888.1 CH17-184J24.5 CR759815.1 CR847794.1 CT476828.15 CT476828.7 CT476828.8 GU182339.12 GU182339.6 GU182343.5 GU182347.12 GU182352.6 GU182354.3 GU182354.5 GU182358.3 IGHD1-1 IGHD1-14 IGHD1-20 IGHD1-26 IGHD1-7 IGHD1OR15-1A
IGHD1OR15-1B IGHD2-15 IGHD2-2 IGHD2-21 IGHD2-8 IGHD3-16 IGHD3-22 IGHD3-3 IGHD3-9 IGHD4-11 IGHD4-17 IGHD4-23 IGHD4-4 IGHD4OR15-4A IGHD4OR15-4B IGHD5-12 IGHD5-18 IGHD5-24 IGHD5-5 IGHD5OR15-5A IGHD5OR15-5B IGHD6-13 IGHD6-19 IGHD6-25 IGHD6-6
IGHD7-27 IGHVIII-22-2 MICG NMTRS-TGA3-1 RP1-66C13.2 RP11-145M9.2 RP11-157B13.10 RP11-324E6.8 RP11-467N20.8 RP4-655C5.7 RP6-166C19.18 RP6-166C19.23 TEX28P1 TEX28P2 TRBD1 TRDD1 TRDD2 TRDD3 USP9YP24 VN1R105P WI2-1043J20.1 XXBAC-BCX105G6.11 ZNF736P12Y RP11-395E19.5 KRT18P53
GU182353.5 GU182355.5 IGHJ1P IGLV3-30 RP11-163I18.2 RP11-485B17.3 GU182360.3 RFPL4AP5 IGHV1-14 ELOCP12 ELOCP6 RP11-586K12.7 RFPL4AP7 ZNF736P4Y AL049872.1 IGKV2-36 AC018902.1 AC007322.5 CTD-3216D2.4 RP11-373F14.1 RP11-564H18.1 CH17-184J24.3 CH17-184J24.4 CH17-220P3.1 CH17-220P3.2

Transcription factor: TGIF2 (TGFB induced factor homeobox 2)
